CHI3L1-IN-1
Homo sapiens, Probes & Drugs

Targets (4):
- KCNH2 (potassium voltage-gated channel subfamily H member 2): biochemical pActivity 5.64
- CHIA (chitinase acidic): cellular pActivity 6.02
- CHIT1 (chitinase 1): cellular pActivity 5.19
- CHI3L1 (chitinase 3 like 1): biochemical pActivity 4.82; cellular pActivity 7.36
